Organism: Macaca mulatta
Source: Gene Ontology annotations
Aspect: cellular component
Evidence codes: IEA electronic annotation

Genes annotated directly (2):
- AHR: is active in, IEA
- ARNT: is active in, IEA

GO term: nuclear aryl hydrocarbon receptor complex
An aryl hydrocarbon receptor (AhR) complex found in the nucleus; ; consists of ligand-bound AhR and the aryl hydrocarbon receptor nuclear translocator (ARNT).
Identifier: GO:0034753
Synonyms: nuclear AhR complex; nuclear AHRC
Parent terms: is a aryl hydrocarbon receptor complex; is a nuclear protein-containing complex
